Organism: Homo sapiens
Source: Harmonizome dataset GWASdb SNP-Phenotype Associations
Set type: phenotype
Association: gene-phenotype associations by manual GWAS curation
Measurement: genetic association by data aggregation from genome-wide association and other genetic association studies

Genes (365):
HLA-DRA, IL23R, STAT4, TSBP1, LPP, ATG16L1, NOTCH4, TNXB, BLTP1, OTUD3, ATXN2, ITGAM, HLA-DPA1, ERBB3, BAG6, TAP2, MCCD1, CARINH, HLA-F-AS1, EHMT2, CLEC16A, HLA-DMB, C2, NAA25, CD58,
NKX2-3, ETS1, CTSH, HLA-DQA2, HLA-DQB2, HLA-DRB4, IL13, EVI5, TAGAP, ZGPAT, CFB, TRAF1, TNFRSF1A, TNFSF14, AHI1, TNPO3, LACC1, BTNL2, PUS10, TNIP1, HLA-DQA1, TNFAIP3, GSDMB, CEP43, MST1,
MMEL1, BACH2, GLIS3, ANKRD55, CD86, SIRPG, IL2RA, HLA-DMA, CCR6, CD69, IFIH1, PRKD2, CYP24A1, METTL1, CDSN, PSORS1C1, POU5F1, CTLA4, CBLB, STAT3, SP140, PTPN2, TNFSF15, TCF19, SLC30A7,
KIF1B, BANK1, RNF5, BRD2, NCOA5, SPRED2, PPT2, CDKAL1, ZMIZ1, STAT2, LOC100506459, ITLN1, JAZF1, INAVA, ATXN2L, AGAP2, HORMAD2, SBNO2, DHX16, ICOSLG, AGER, TIMMDC1, MALT1, CD247, CD6,
IGF2, PHRF1, DKKL1, MAPK1, ZNF767P, SKAP2, ICOS, RNASEL, HLA-DPB1, PXK, PLEK, PVT1, ARHGAP31, CD40, CLECL1, CD226, SPATA2, MPV17L2, MERTK, C6orf15, ADAD1, SLC15A2, UBASH3A, BATF, CIMAP1B,
IL7R, CTNNA3, MLANA, ZFP90, LOC100506047, SLC44A4, IL17REL, MACIR, FAM107A, HLA-F, RPS6KB1, KCNMA1, ZBTB46, MANBA, SOX5, PRRC2A, HSPA1L, WHR1, MGAT5, EPS15L1, SKIC2, HCG22, HACE1, PRKRA, SPEF2,
LOC100294145, NELFE, SAE1, AK5, SUMF1, MSH5, MPHOSPH9, MYNN, SNHG28, TMEM39A, CLSTN2, SYK, GRB10, ARHGEF10, GPC5, PVR, ZNF433, KIF21B, VAV2, TRIM31, KANK1, MUCL3, LINC01551, ASAP1, PDZRN4,
CSMD1, LEKR1, NDFIP1, DNAJB11, RAPGEF5, RPL5, RREB1, RELN, FCRL3, NRXN1, MOG, C1GALT1, ALPK2, TRIM2, EGFL6, CHST12, PLCL2, NLRP11, CARMIL1, SLC24A3, TIAM1, TOGARAM2, TLL1, PCSK5, YWHAG,
MET, AXDND1, OPCML, TG, KPNB1, IL12A, LOC100506023, NCKAP5, GPR75-ASB3, SAMD12, VTI1A, POPDC3, POU2F3, FHIT, DDX39B, IMMP2L, HSDL1, ETV6, CDH18, PCDH7, DYSF, DIPK1A, ELMO1, ERBB4, PHACTR2,
HS6ST3, TRIM10, HDAC9, SDCBP2, NXN, TBC1D4, CLDN14, RNF213, PARD3B, TNKS, SMAD3, EFNA5, APBB1IP, MCTP2, CNDP2, GRM7, DGKQ, DPPA2, PKIA, HEMK1, RBMS3, CCHCR1, MAML3, GATC, CYFIP1,
NKAIN2, ALDH1A2, EVA1A, HSD17B2, CD300A, ZNF423, NSD1, CASK, COL27A1, SLIT3, NPHS2, DENND1A, ERG, TGFBR3, LRRC4C, PSORS1C2, ANKRD26P3, GRIK1, NRG1, GALNT17, CTNND2, STX8, E2F5, MAGEB10, TNP2,
RBFOX1, TRAPPC9, ST6GALNAC3, LOC388210, CACNA2D1, CPVL, MUC22, PTCHD1-AS, CPE, KSR2, ARHGEF12, CADM2, MUC21, SYN3, ZBTB20, CRACD, CPNE4, AACS, RIN2, BABAM2, ARHGEF3, TRIM26, ASB3, APOM, DNAAF4,
A2ML1, PLXNA2, CNTN6, ROBO2, OSBP2, NCF4, IL6, EPHA6, SFSWAP, LOC158435, RPS6KA1, ARHGAP17, PPP3CA, ZFP69, IL7, RAB3B, HNRNPLL, RRP1B, ALK, ARMC9, GFI1, AGBL1, KDM4C, TSPAN16, IRAK2,
GRIK4, GIMAP1-GIMAP5, DSCAML1, NOL10, TENM4, CENPM, AGPAT1, CHODL, RSPO2, NPAS3, C1QB, SUSD3, DOCK2, SORBS2, CADPS2, FBXO32, USP8, HPGDS, DNM3, LRRK1, UNC5B, PTGER3, CTNNA2, ICAM3, PDZD2,
CDH11, TTYH2, IL12RB2, HAPLN1, COL25A1, PAK5, TAFA1, MXD1, HDGFL3, DIAPH1, CYB5B, LOC440600, KLRB1, DSCAM, STK39

Gene set: abnormality of the radius
An abnormality of the radius. (Human Phenotype Ontology, HP_0002818)
Link: http://jjwanglab.org/gwasdb/gwasdb2/gwasdb2/go_trait/HP:0002818
